Organism: Arabidopsis thaliana
Source: Gene Ontology annotations
Aspect: biological process
Evidence codes: IEA electronic annotation

Genes annotated directly (1):
- GLA1 (Folylpolyglutamate synthetase family protein): involved in, IEA

GO term: dihydrofolate biosynthetic process
The chemical reactions and pathways resulting in the formation of dihydrofolate, the dihydroxylated derivative of folate.
Identifier: GO:0006761
Synonyms: 7,8-dihydrofolate biosynthesis; 7,8-dihydrofolate biosynthetic process; dihydrofolate anabolism; dihydrofolate biosynthesis; dihydrofolate formation; dihydrofolate synthesis
Parent terms: is a folic acid-containing compound biosynthetic process; is a dicarboxylic acid biosynthetic process; is a dihydrofolate metabolic process
